Organism: Mus musculus (genes given as human orthologs)
Source: Harmonizome dataset ChEA Transcription Factor Binding Site Profiles
Set type: transcription factor binding site profile
Association: gene-transcription factor binding site profile associations from low-throughput or high-throughput transcription factor functional studies
Measurement: association by data aggregation

Genes (3555):
AARS1 ABCA13 ABCA5 ABCB11 ABCC1 ABCC4 ABCC5 ABCD3 ABCE1 ABCG2 ABI3 ABI3BP ABL2 ABR ABRAXAS1 ABRAXAS2 ABT1 ACACA ACAP1 ACAT2 ACBD3 ACIN1 ACLY ACSL1 ACSL3
ACSM4 ACTL6A ACTN1 ACTN4 ACTR2 ACTR3 ACTR8 ACVR2A ADAM12 ADAM22 ADAM23 ADAM24P ADAM9 ADAMTS18 ADAMTS2 ADARB1 ADARB2 ADAT1 ADGRD1 ADGRE5 ADGRF5 ADGRG1 ADGRG5 ADGRG7 ADGRL1
ADGRV1 ADH5 ADM ADNP ADORA2B ADPGK ADRA1B ADRB3 ADSL ADSS2 AEBP2 AEN AFDN AFF1 AFF3 AFF4 AFG2A AFG3L1P AFG3L2 AFTPH AGBL4 AGFG1 AGGF1 AGK AGPAT5
AGPS AHCTF1 AHCYL1 AHI1 AHSA2P AIDA AIG1 AIMP1 AJM1 AKAP1 AKAP10 AKAP12 AKAP8 AKIRIN1 AKIRIN2 AKR1A1 AKT3 AKTIP ALDH3A2 ALG13 ALG6 ALKBH1 ALKBH5 ALKBH8 ALPL
ALS2 ALX1 ALX4 ALYREF AMMECR1L AMPH AMZ2 ANAPC1 ANAPC10 ANAPC11 ANAPC5 ANAPC7 ANGPTL3 ANK1 ANKFY1 ANKHD1 ANKLE2 ANKRD10 ANKRD11 ANKRD13C ANKRD17 ANKRD28 ANKRD33B ANKRD45 ANLN
ANO2 ANXA6 ANXA7 AP1AR AP1B1 AP1G1 AP1G2 AP1M1 AP2B1 AP3B1 AP3D1 AP3M1 AP3M2 AP4E1 APBB1IP APBB2 APC API5 APLP2 APOOL APPBP2 APPL1 AQP11 AQR ARAP3
ARB2A ARCN1 ARFGAP1 ARG1 ARGLU1 ARHGAP11A ARHGAP19 ARHGAP23 ARHGAP35 ARHGAP44 ARHGAP5 ARHGEF18 ARID1A ARID1B ARID2 ARID4A ARID5B ARIH1 ARIH2 ARK2C ARL14EP ARL4A ARL4D ARL5B ARL5C
ARL6 ARL6IP6 ARMC3 ARMC8 ARNT ARPC2 ARRDC3 ARSG ASAH1 ASB3 ASCC2 ASCC3 ASF1A ASF1B ASH1L ASH2L ASIC2 ASNS ASPM ASPNAT ASXL1 ASXL2 ASXL3 ATAD1 ATAD2
ATAD5 ATF2 ATF7 ATF7IP ATG12 ATG14 ATG16L1 ATG2B ATG3 ATG4C ATIC ATL2 ATL3 ATM ATMIN ATOH1 ATP10B ATP11B ATP13A1 ATP13A3 ATP1A1 ATP1B3 ATP2A2 ATP5F1A ATP5F1B
ATP5F1C ATP5MC1 ATP5MK ATP5PB ATP5PF ATP6V0A1 ATP6V1B1 ATP6V1B2 ATP6V1C1 ATP9A ATPAF1 ATPAF2 ATR ATRIP ATRNL1 ATRX ATXN10 ATXN1L ATXN2 ATXN2L ATXN3 ATXN7L1 AURKA AURKB AVL9
AXIN2 AZIN1 B3GALNT2 B4GALNT2 B4GALT6 BAG4 BAG6 BAHCC1 BAIAP2 BANP BARD1 BARHL2 BARX1 BARX2 BAZ1B BAZ2A BAZ2B BBC3 BBS4 BCAM BCAS1 BCAS3 BCAT1 BCCIP BCKDHB
BCL11A BCL11B BCL6 BCLAF1 BCLAF3 BDP1 BECN1 BHLHE22 BIRC5 BIRC6 BLM BLMH BLNK BLTP2 BLTP3B BMERB1 BMI1 BMS1 BNIP2 BNIP3 BOD1L1 BOK BORA BORCS6 BPNT1
BPTF BRAF BRCA1 BRCA2 BRCC3 BRD2 BRD4 BRD7 BRD8 BRIX1 BROX BRPF1 BRWD1 BSDC1 BTAF1 BTBD17 BTBD9 BTD BTF3 BTF3L4 BTG3 BUB1 BUB1B BUB3 BUD31
BZW1 BZW2 C10orf88 C16orf46 C16orf86 C17orf78 C18orf54 C19orf12 C19orf44 C1QBP C2CD3 C2CD5 C2orf72 C4orf51 C5orf24 C5orf34 C6orf62 C9 C9orf85 CABIN1 CABP7 CACHD1 CACNA1E CACNA2D3 CADM2
CALCOCO2 CALM2 CALU CAMK2B CAMK2D CAMKMT CAMTA1 CAND1 CANX CAP1 CAPN10 CAPN7 CAPRIN1 CAPZA1 CAPZA2 CARS1 CASC3 CASP2 CASP8AP2 CAVIN1 CBFA2T2 CBFB CBL CBLL1 CBLN1
CBX1 CBX2 CBX3 CBX4 CBX5 CBX8 CC2D2A CCAR1 CCDC112 CCDC117 CCDC124 CCDC127 CCDC14 CCDC167 CCDC174 CCDC186 CCDC25 CCDC40 CCDC42 CCDC43 CCDC47 CCDC59 CCDC6 CCDC66 CCDC7
CCDC77 CCL22 CCL25 CCNA2 CCNB1 CCNB2 CCNE1 CCNE2 CCNF CCNG1 CCNI CCNK CCNL1 CCNL2 CCNT1 CCNT2 CCNY CCP110 CCPG1 CCSER1 CCT2 CCT3 CCT4 CCT5 CCT6A
CCT7 CCT8 CD164 CD244 CD2AP CD81 CD9 CDC16 CDC23 CDC25A CDC26 CDC27 CDC37 CDC42 CDC42EP4 CDC45 CDC5L CDC6 CDC7 CDC73 CDCA2 CDCA4 CDCA5 CDCA7 CDCA8
CDH1 CDH13 CDH3 CDIN1 CDK1 CDK11B CDK12 CDK5RAP2 CDK7 CDK8 CDKAL1 CDKN2A CDKN2C CDKN2D CDO1 CDV3 CDX2 CDYL2 CEBPZ CECR2 CELF1 CELF6 CEMIP2 CENPC CENPE
CENPF CENPI CENPK CENPN CENPU CENPV CEP112 CEP152 CEP162 CEP170 CEP19 CEP192 CEP295 CEP295NL CEP43 CEP57 CEP68 CEP76 CEP78 CEP95 CERT1 CFAP299 CFAP36 CFDP1 CFLAR
CFTR CHAF1A CHD1 CHD2 CHD3 CHD4 CHD6 CHD8 CHD9 CHEK1 CHEK2 CHERP CHL1 CHMP3 CHMP5 CHORDC1 CHP1 CHRDL2 CHRM1 CHRM4 CHRNA1 CHRNA10 CHRNB1 CHRNB3 CHST5
CHTF8 CIAO1 CIAPIN1 CILK1 CIP2A CISD1 CKAP2 CKAP2L CKAP5 CLCC1 CLCN4 CLCN6 CLDN3 CLEC14A CLEC16A CLEC4M CLINT1 CLK1 CLK2 CLK4 CLMB CLPB CLPTM1 CLSPN CLTA
CLTC CLUH CMTM6 CMTR1 CNBP CNEP1R1 CNIH3 CNIH4 CNN3 CNOT1 CNOT10 CNOT2 CNOT3 CNOT6 CNOT7 CNOT8 CNOT9 CNTD1 CNTN5 CNTNAP2 COBL COCH COG1 COG4 COG5
COL14A1 COL15A1 COL23A1 COL24A1 COL4A1 COL4A2 COL6A6 COMMD8 COPA COPB1 COPB2 COPS2 COPS3 COPS4 COPS5 COPS7A COPS7B COQ10A CORO1A CORO2A CORO6 COX10 COX11 COX20 COX5A
COX6C COX7A2 COX8BP CPE CPEB3 CPEB4 CPLANE1 CPSF2 CPSF3 CPSF6 CPSF7 CR2 CRAMP1 CRBN CREBBP CREBZF CRHR1 CRK CRKL CRLF1 CRLF3 CRNKL1 CRTAP CRTC3 CRYL1
CS CSAD CSDE1 CSE1L CSF2 CSF2RA CSMD1 CSNK1A1 CSNK1D CSNK1G1 CSNK2A1 CSNK2A2 CSPP1 CSRP2 CSTF2 CSTF3 CTBP1 CTBP2 CTC1 CTCF CTDNEP1 CTDP1 CTDSPL2 CTH CTNNA1
CTNNA3 CTNNAL1 CTNNB1 CTNND1 CTPS1 CTR9 CTSB CUEDC1 CUL1 CUL2 CUL3 CUL4B CUL5 CWC15 CWC22 CWF19L1 CXXC4 CXXC5 CYB5B CYBRD1 CYFIP1 CYFIP2 CYGB CYP26B1 CYP4F8
CYP4X1 CYP51A1 CYRIB DAAM1 DARS1 DAW1 DBF4 DBR1 DBX1 DCAF1 DCAF12 DCAF8 DCC DCK DCLRE1C DCTD DCTN1 DCTN4 DCUN1D2 DCUN1D5 DDB1 DDC DDHD2 DDI2 DDIAS
DDRGK1 DDX1 DDX10 DDX11 DDX17 DDX18 DDX19A DDX20 DDX21 DDX23 DDX24 DDX31 DDX39A DDX39B DDX3X DDX42 DDX46 DDX47 DDX5 DDX50 DDX52 DDX56 DDX6 DEAF1 DEGS2
DEK DENND2C DENND6A DEPTOR DERA DERL2 DESI1 DGCR8 DGKE DGKH DGKI DHFR DHRS3 DHRS7 DHRS7C DHRSX DHX15 DHX16 DHX29 DHX30 DHX33 DHX36 DHX38 DHX40 DHX8
DHX9 DIAPH1 DICER1 DIDO1 DIMT1 DIP2B DIS3 DKC1 DLC1 DLD DLG2 DLG4 DLGAP5 DLST DLX1 DLX2 DLX3 DLX5 DMRT3 DMRTA2 DMTF1 DMXL1 DNAH17 DNAH2 DNAH6
DNAH8 DNAJA1 DNAJA2 DNAJA3 DNAJB11 DNAJB6 DNAJC1 DNAJC10 DNAJC13 DNAJC14 DNAJC19 DNAJC2 DNAJC21 DNAJC22 DNAJC27 DNAJC7 DNAJC8 DNM1L DNMT1 DNMT3B DNTTIP1 DNTTIP2 DOC2B DOCK2 DOCK5
DOCK6 DOCK7 DOCK9 DONSON DPEP1 DPF2 DPH7 DPM1 DPP6 DPY19L2 DPYSL2 DR1 DRAM1 DRG1 DROSHA DSG4 DSP DST DTL DTNB DUS2 DUSP11 DUSP6 DYNC1H1 DYNC1I2
DYNC1LI1 DYNC1LI2 DYNC2H1 DYNC2I1 DYNLL2 DYNLRB1 DYRK1A DYTN E2F3 E2F5 EAF1 EAF2 EBF1 EBF2 EBF3 ECPAS ECT2 EDA2R EDC3 EDRF1 EED EEF1E1 EEF1G EEF2 EEF2K
EFCAB5 EFCAB6 EFL1 EFNB2 EFR3B EFTUD2 EGFR EGLN1 EHBP1 EHMT1 EI24 EIF1AX EIF2A EIF2AK3 EIF2B1 EIF2B3 EIF2B5 EIF2S1 EIF2S2 EIF2S3 EIF3A EIF3B EIF3C EIF3D EIF3E
EIF3J EIF3L EIF3M EIF4A2 EIF4A3 EIF4B EIF4E EIF4E3 EIF4EBP1 EIF4ENIF1 EIF4G1 EIF4G2 EIF4H EIF5 EIF5A EIF5B EIF6 ELAC2 ELAVL1 ELAVL2 ELF2 ELL2 ELL3 ELMO1 ELOVL7
ELP1 ELP2 ELP3 ELP5 EMB EME1 EML5 EML6 EMSY EMX1 EN2 ENAH ENKD1 ENO1 ENOPH1 ENOX1 ENPP3 ENPP7 EOMES EP300 EP400 EPB41L4A EPB41L5 EPC1 EPCAM
EPHA8 EPN2 EPRS1 EPS15L1 ERAL1 ERBB3 ERCC5 ERCC6L2 ERGIC2 ERH ERI1 ERI2 ERICH3 ERLEC1 ERLIN1 ERN1 ERP29 ESCO2 ESD ESF1 ESPL1 ESRP2 ESRRB ETAA1 ETF1
ETFDH ETL4 ETV5 EVI5 EVX1 EVX2 EWSR1 EXOC4 EXOC6 EXOC6B EXOSC1 EXOSC10 EXOSC2 EXOSC7 EXOSC8 EXOSC9 EYA3 EZH1 EZH2 FADS2 FAF1 FAF2 FAM107A FAM110C FAM114A2
FAM120A FAM133B FAM135B FAM13B FAM13C FAM168A FAM168B FAM169A FAM174B FAM193A FAM20A FAM3C FAM76A FAM76B FAM91A1 FANCD2 FANCI FANCM FAR2 FARSA FARSB FASTKD2 FASTKD4 FAT1 FAT3
FBH1 FBL FBLIM1 FBLL1 FBXL13 FBXL2 FBXL20 FBXL3 FBXL5 FBXL8 FBXO11 FBXO15 FBXO3 FBXO30 FBXO32 FBXO38 FBXO47 FBXO5 FBXO9 FBXW11 FBXW2 FBXW4 FBXW7 FCF1 FCHO1
FDFT1 FEM1C FERMT2 FFAR3 FFAR4 FGD4 FGF12 FGF20 FGF4 FGF9 FGFR1 FGFR1OP2 FHIP1B FIGNL1 FIP1L1 FIRRM FITM2 FKBP3 FLCN FLJ22184 FLNB FLT1 FMNL2 FN1 FN3KRP
FNBP1L FNBP4 FNDC3A FNIP1 FNTA FOXA1 FOXA2 FOXB1 FOXB2 FOXC2 FOXD1 FOXD2 FOXD4 FOXF1 FOXF2 FOXG1 FOXI3 FOXK2 FOXL2 FOXN1 FOXP2 FOXRED1 FRA10AC1 FREM3 FRG1
FRMD3 FRMD4B FRMD5 FRRS1 FRY FSAF1 FTO FTSJ3 FUBP1 FUBP3 FUS FUT2BP FUT8 FUZ FXR1 FXR2 FYB1 FYRD1 FYTTD1 FZD2 FZD6 G2E3 G3BP1 G3BP2 GAB1
GABBR1 GABPA GABPB1 GABRA6 GABRG3 GABRP GABRR2 GAD1 GAD2 GAK GALNT18 GALNT2 GALNT7 GALNTL6 GANAB GAP43 GAPVD1 GAREM1 GARS1 GART GATA3 GATA4 GATA6 GATAD2A GATAD2B
GATB GBF1 GBX2 GCFC2 GCSH GDF11 GDF6 GDI2 GDPD1 GEMIN5 GEN1 GFM2 GFPT2 GGA2 GGA3 GGNBP2 GHITM GHRL GID8 GIGYF2 GJA5 GJC1 GJD3 GK5 GLDC
GLE1 GLG1 GLIPR1 GLO1 GLOD4 GLRA1 GLRA3 GLS2 GLT8D1 GLUD1 GLYCTK GLYR1 GMCL1 GMDS GMEB1 GMNN GMPS GNA12 GNB1 GNG2 GNL2 GNL3 GNL3L GNPAT GNPDA1
GNPNAT1 GOLGA4 GOLGA7 GOLGB1 GOLM2 GOLPH3L GOPC GORASP2 GOSR1 GOSR2 GOT1L1 GPAT4 GPATCH3 GPBP1 GPBP1L1 GPM6A GPN1 GPR39 GPRC5C GPRC6A GPRIN3 GPSM2 GPT2 GRB10 GRB2
GREB1L GRID2 GRIK2 GRPEL2 GRSF1 GSE1 GSPT1 GSTA4 GSTZ1 GSX1 GSX2 GTF2A1 GTF2B GTF2E1 GTF2E2 GTF2H1 GTF2H2 GTF3C1 GTF3C2 GTF3C4 GTPBP10 GTPBP3 GTPBP4 GUF1 H1-0
H2AZ2 HADHA HAND1 HAND2 HAPSTR1 HAS3 HASPIN HAT1 HAUS4 HAUS6 HBP1 HBS1L HCFC1 HDAC4 HDDC2 HDIP1 HDLBP HEATR1 HEATR3 HEATR6 HECTD1 HECTD3 HECW1 HELLS HELQ
HELT HELZ HERC1 HERC4 HERPUD1 HES1 HEXB HEXIM2 HHEX HIC1 HIF1A HIF1AN HIKESHI HINT1 HIP1R HIPK2 HIRA HIVEP2 HJURP HLA-DOB HLCS HLTF HLX HMBOX1 HMCES
HMG20A HMGCLL1 HMGCR HMGN1 HMGN2 HMGXB3 HMGXB4 HMMR HMOX1 HMX1 HMX2 HNF1B HNRNPA2B1 HNRNPA3 HNRNPAB HNRNPC HNRNPD HNRNPDL HNRNPH1 HNRNPH3 HNRNPK HNRNPLL HNRNPM HNRNPR HNRNPU
HNRNPUL1 HNRNPUL2 HOOK1 HORMAD2 HOXA10 HOXA2 HOXA3 HOXA6 HOXA7 HOXA9 HOXB13 HOXB2 HOXB3 HOXB4 HOXB5 HOXB6 HOXB7 HOXB8 HOXB9 HOXC10 HOXC11 HOXC12 HOXC13 HOXC6 HOXC8
HOXC9 HOXD10 HOXD11 HOXD12 HOXD13 HOXD3 HOXD8 HOXD9 HP1BP3 HPGD HROB HS3ST5 HSF2 HSP90B1 HSPA14 HSPA2 HSPA4 HSPA5 HSPA9 HSPBAP1 HSPD1 HSPG2 HSPH1 HTR2B HTT
HUS1 HUWE1 HYCC1 HYDIN HYLS1 IARS1 IARS2 IBTK IDE IDH3A IER5 IFNA13 IFRD1 IFT20 IFT46 IFT80 IGF2BP1 IGF2BP3 IGFBP2 IGSF8 IGSF9B IHO1 IK IKZF1 IL12RB1
IL13 IL17RE IL2 IL6ST ILF2 ILF3 IMMT IMPACT INCENP ING2 INHBB INIP INO80 INPP5D INPP5E INTS11 INTS13 INTS14 INTS2 INTS3 INTS4 INTS6 INTS8 INVS IPO11
IPO5 IPO7 IPO9 IPPK IQCB1 IQGAP2 IREB2 IRF1 IRF6 IRGM IRX1 IRX3 IRX5 ISL2 ISLR2 IST1 ITGA1 ITGA6 ITGAE ITGB1 ITGB3 ITLN1 ITM2C ITPRIP ITSN2
IVNS1ABP IWS1 JADE1 JADE2 JAM2 JARID2 JAZF1 JMJD1C JMJD4 JMJD6 JPH2 JPH4 JPT2 KANSL1 KANSL1L KANSL2 KANSL3 KARS1 KAT2B KAT6A KAT6B KAT7 KATNA1 KATNAL2 KATNB1
KATNBL1 KBTBD8 KCMF1 KCNE3 KCNK13 KCNN2 KCNQ1 KCTD1 KCTD11 KCTD16 KCTD20 KCTD3 KDM1A KDM1B KDM2A KDM2B KDM3A KDM4A KDM4C KDM5A KDM5B KDM5C KDM6A KHDC4 KHDRBS1
KIAA0232 KIAA0586 KIAA0753 KIAA0825 KIF11 KIF13B KIF14 KIF15 KIF18A KIF18B KIF1C KIF20A KIF20B KIF22 KIF23 KIF2A KIF2C KIF4A KIF5B KIZ KLF5 KLHDC4 KLHL10 KLHL11 KLHL12
KLHL21 KLHL25 KLRG2 KMT2A KMT2C KMT2E KNL1 KNTC1 KPNA1 KPNA2 KPNA3 KPNA4 KPNA6 KPNB1 KRAS KREMEN1 KRR1 KRTAP13-1 KTN1 L3MBTL2 LAMA1 LAMC1 LAMP1 LAMTOR5 LAP3
LARP1 LARP4 LARP4B LARS1 LATS1 LBR LBX1 LCORL LCTL LDB2 LDLR LEAP2 LEF1 LEO1 LETM2 LGALS12 LGR4 LGTN LHX1 LHX2 LHX4 LHX5 LHX6 LHX8 LHX9
LIF LIFR LIG1 LIG3 LIMCH1 LIMD2 LIN52 LIN9 LMAN1 LMLN LMNB1 LMO2 LMTK1 LMX1B LNPEP LNX1 LOC101928991 LOC152586 LOC728637 LONP1 LONRF1 LPAR2 LPCAT3 LPP LRP2BP
LRP3 LRPPRC LRRC3 LRRC34 LRRC36 LRRC40 LRRC52 LRRC59 LRRK2 LSG1 LSM1 LSM12 LSM14A LSS LTA4H LTAP1 LTBP3 LTK LTN1 LTV1 LUC7L LUC7L2 LUC7L3 LYNX1 LZTS1
M6PR MACF1 MACO1 MACROD2 MAF MAFA MAFB MAGI2 MAGI3 MAK MAK16 MALSU1 MAMDC2 MAML1 MAML3 MAMSTR MAN1B1 MANBA MAP1B MAP2K3 MAP3K12 MAP3K3 MAP3K7 MAP4 MAP7
MAPK1 MAPK1IP1L MAPK6 MAPK9 MAPRE2 MAPT MARCHF1 MARCHF5 MARCHF7 MARF1 MARK3 MARS1 MASP2 MAST1 MAST4 MASTL MAT2A MAT2B MATCAP2 MATR3 MAU2 MAX MBNL2 MBOAT2 MBOAT4
MBTD1 MBTPS1 MCM10 MCM3 MCM3AP MCM4 MCM5 MCM6 MCM8 MCM9 MCMBP MCPH1 MCTP1 MDC1 MDGA2 MDH1 MDH2 MDM2 MDM4 MDN1 MECOM MED1 MED12L MED13 MED14
MED15 MED17 MED19 MED23 MED28 MED4 MED7 MEG3 MEG8 MEGF10 MEIS1 MEIS2 MELK MELTF MEST METAP1 METAP1D METAP2 METRNL METTL16 METTL23 METTL2A METTL3 METTL5 METTL6
MFAP2 MFAP3 MFAP3L MFAP4 MGA MGAT1 MGAT4A MGAT5 MGME1 MGMT MIA2 MIA3 MICU3 MID1 MIEF1 MIER1 MINK1 MIR103A1 MIR10A MIR134 MIR186 MIR323B MIR382 MIR424 MIR485
MIR668 MIR7-1 MIR874 MIR98 MIRLET7D MIS12 MIS18BP1 MIX23 MKI67 MKLN1 MKRN1 MKRN2 MLH1 MLLT6 MLX MMAA MMADHC MME MMP28 MMS19 MMS22L MMUT MNS1 MNX1 MOB1A
MOB4 MOCOS MON1B MON2 MORC1 MORC2 MORC3 MORF4L1 MOS MPHOSPH10 MPHOSPH8 MPP3 MPV17 MPZL1 MRC1 MRE11 MRI1 MRNIP MRPL1 MRPL15 MRPL35 MRPL39 MRPL47 MRPL9 MRPS22
MRPS27 MRPS35 MRS2 MSH2 MSH6 MSI2 MSMO1 MSR1 MSRA MSX1 MTA2 MTBP MTCH2 MTCL1 MTDH MTF2 MTFR1 MTHFD1 MTHFD1L MTIF2 MTMR2 MTMR3 MTMR4 MTMR7 MTO1
MTOR MTPAP MTREX MTRR MTUS1 MUM1 MXI1 MYBBP1A MYBL1 MYEF2 MYH10 MYH13 MYH9 MYL2 MYLK3 MYNN MYO10 MYO16 MYO18A MYO19 MYO1C MYO3A MYO5A MYO9A MYOM2
MYORG MYPOP MYSM1 N4BP1 N4BP2L2 NAA15 NAA16 NAA20 NAA25 NAA30 NAA35 NAA38 NAA50 NAAA NABP1 NACA NACC1 NAE1 NAF1 NAGA NAMPT NAP1L1 NAP1L4 NAPG NARS1
NASP NAT10 NAV2 NBEAL1 NBR1 NCAM1 NCAPD2 NCAPD3 NCAPG NCAPG2 NCAPH NCAPH2 NCBP1 NCBP3 NCKAP1 NCKAP1L NCOA3 NCOA4 NCOR1 NDC1 NDC80 NDE1 NDEL1 NDFIP1 NDUFA7
NDUFAB1 NDUFS1 NDUFV2 NEBL NECAP1 NECTIN3 NEDD4 NEDD4L NEK1 NELFA NELL1 NEMF NEMP1 NEO1 NEUROD2 NEUROG2 NEUROG3 NF1 NF2 NFAM1 NFAT5 NFATC3 NFIX NFKBIA NFRKB
NFU1 NFX1 NFYA NFYB NGFR NID2 NIFK NIPBL NISCH NIT2 NKAIN2 NKAPD1 NKPD1 NKTR NKX2-1 NKX2-2 NKX2-2-AS1 NKX2-3 NKX2-5 NKX3-1 NKX3-2 NKX6-1 NLK NLRC4 NMD3
NME2 NMNAT2 NMT1 NMU NOA1 NOAZFP NOB1 NOC3L NOD1 NOG NOL10 NOL11 NOL7 NOL8 NOL9 NOM1 NONO NOP14 NOP58 NOTCH4 NPAT NPC2 NPEPPS NPFFR1 NPLOC4
NPM1 NPTN NPTX1 NQO1 NR1H3 NR2C2 NR2E1 NR2F1 NR2F2 NR3C2 NR4A2 NR5A2 NRAP NRAS NRDC NRF1 NRN1 NRP1 NRP2 NRXN1 NSA2 NSD1 NSD3 NSFL1C NSG2
NSRP1 NSUN2 NT5C1A NTAN1 NTN1 NTPCR NTRK3 NUB1 NUBPL NUCKS1 NUCLEOLIN NUDCD1 NUDCD2 NUDCD3 NUDT21 NUDT4 NUDT9 NUFIP1 NUFIP2 NUP107 NUP133 NUP153 NUP155 NUP160 NUP188
NUP205 NUP214 NUP35 NUP37 NUP43 NUP50 NUP54 NUP58 NUP85 NUP88 NUP93 NUP98 NUSAP1 NUTF2 NVL NXF1 NXN NXPH3 OASL OCIAD1 ODF2 ODR4 OGA OGDH OGDHL
OGG1 OGT OLIG2 ONECUT1 ONECUT2 ONECUT3 OPA1 OPRD1 OR1A1 OR1D2 OR2T8 OR3A3 OR7A5 ORC1 ORC2 ORC3 ORC4 ORC5 ORC6 ORMDL2 OSBP OSBPL1A OSBPL9 OSR1 OSR2
OSTM1 OTP OTUD4 OTUD6B OTX1 OTX2-AS1 OXSR1 P3H4 P4HA2 P4HB PA2G4 PABPC1 PABPC4 PACRGL PAF1 PAFAH1B1 PAICS PAK1IP1 PAK2 PAK4 PALB2 PALLD PAN3 PANK3 PAOX
PAPOLA PAPOLG PAQR3 PARD3 PARG PARK7 PARL PARN PARP1 PARP2 PARVA PASK PATJ PATL1 PATZ1 PAX1 PAX3 PAX5 PAX6 PAX7 PAX8 PAX9 PAXBP1 PAXIP1 PBDC1
PBK PBRM1 PBX4 PCBP2 PCDH17 PCDHGA1 PCDHGA2 PCDHGA3 PCDHGA4 PCDHGA5 PCDHGA6 PCDHGA7 PCDHGA8 PCDHGA9 PCDHGB1 PCDHGB2 PCDHGB4 PCDHGB5 PCDHGB6 PCF11 PCGF2 PCGF3 PCGF6 PCID2 PCIF1
PCM1 PCNP PCNT PCNX2 PCP4L1 PCTP PDCD10 PDCD11 PDCD2 PDCD4 PDCD7 PDE12 PDE4A PDE4D PDE7A PDE7B PDGFRL PDHB PDIA3 PDIA5 PDIA6 PDK1 PDLIM3 PDP2 PDPN
PDS5A PDS5B PDSS1 PDX1 PDXDC1 PEAK1 PEG10 PELI1 PELP1 PER1 PES1 PEX12 PFAS PFKP PGAM1 PGAM5 PGD PGM3 PGS1 PHACTR4 PHAF1 PHB1 PHC1 PHC2 PHEX
PHF10 PHF11 PHF12 PHF19 PHF20 PHF3 PHIP PHKG2 PHLPP2 PHOSPHO1 PHOX2B PHRF1 PHTF2 PHYKPL PIAS2 PICALM PIGF PIGW PIGX PIK3CD PIK3IP1 PIKFYVE PIN1 PINX1 PIPOX
PIRT PITPNA PITPNB PITPNC1 PITRM1 PITX1 PITX2 PKD1L2 PKD1L3 PKD2L2 PKHD1 PKM PKN2 PKP2 PKP4 PLA2G15 PLA2G7 PLA2R1 PLAA PLAGL2 PLAT PLAU PLCE1 PLCH1 PLD1
PLEKHA1 PLEKHA2 PLEKHG3 PLEKHM1 PLGRKT PLK4 PLPBP PLXDC1 PMFBP1 PMP22 PMPCA PMPCB PMS2 PNISR PNN PNO1 PNPT1 PNRC1 PNRC2 POC5 POGLUT1 POGLUT2 POGZ POLA1 POLB
POLD3 POLDIP2 POLE POLE4 POLG POLG2 POLH POLR1A POLR1B POLR2A POLR2B POLR2E POLR2I POLR3A POLR3B POLR3E POLR3F POLR3G POP1 POP5 POT1 POU2F1 POU3F1 POU3F2 POU4F2
PPAT PPFIBP1 PPFIBP2 PPHLN1 PPIA PPID PPIE PPIG PPIH PPIL4 PPIP5K2 PPM1A PPM1B PPP1CB PPP1CC PPP1R12A PPP1R1B PPP1R3C PPP1R8 PPP2CA PPP2CB PPP2R1A PPP2R2A PPP2R2B PPP2R2C
PPP2R2D PPP2R3C PPP2R5C PPP2R5E PPP3R1 PPP4R1 PPP4R3A PPP4R3B PPP6R3 PPRC1 PPWD1 PRC1 PRDM11 PRDM13 PRDM14 PRDM15 PRDM16 PRDM2 PRDM4 PRDM5 PRDM6 PRDM8 PRDX1 PRDX6 PRG4
PRIM1 PRKAA1 PRKAB1 PRKACA PRKAR1A PRKCI PRMT3 PRMT7 PRMT9 PROSER1 PRP4K PRPF19 PRPF3 PRPF38A PRPF38B PRPF39 PRPF4 PRPF40A PRPF8 PRPSAP1 PRPSAP2 PRR11 PRR14L PRR3 PRRC2A
PRRC2B PRRC2C PRRG4 PRRX1 PSAT1 PSD3 PSIP1 PSMA1 PSMA2 PSMA3 PSMA4 PSMA5 PSMA6 PSMB1 PSMB7 PSMC1 PSMC2 PSMC3IP PSMC5 PSMC6 PSMD1 PSMD11 PSMD12 PSMD13 PSMD2
PSMD3 PSMD5 PSMD7 PSME3 PSME3IP1 PSME4 PSPC1 PTBP3 PTCD3 PTGER4 PTGES3 PTGFRN PTGR2 PTP4A1 PTPN12 PTPN2 PTPRR PTPRU PTRH2 PUM1 PUM2 PUM3 PURB PUS10 PUS3
PWP1 PWP2 PWWP2A PXDC1 PXK PYGO1 QKI QPCT QRICH1 QSER1 QTGAL QTRT2 R3HCC1L R3HDM1 R3HDM2 RAB14 RAB1A RAB21 RAB26 RAB29 RAB2A RAB3A RAB3D RAB3GAP2 RAB4A
RAB5A RAB5B RAB8A RABEP1 RABEPK RABGAP1 RABGAP1L RACGAP1 RACK1 RAD1 RAD17 RAD21 RAD23B RAD50 RAD51 RAD51AP1 RAD51B RAD51D RAD54B RAF1 RAI1 RALB RALGAPA1 RALYL RAMP2
RANBP17 RANBP2 RANBP3 RANBP9 RANGAP1 RAP1B RAP1GAP2 RAPGEF4 RAPGEF6 RAPH1 RARA RARS1 RARS2 RASGRP1 RAVER1 RAX RBBP4 RBBP5 RBBP6 RBBP7 RBIS RBL2 RBM17 RBM18 RBM20
RBM22 RBM25 RBM26 RBM27 RBM28 RBM34 RBM39 RBM4 RBM4B RBM5 RBMS3 RBPMS RBSN RC3H1 RC3H2 RCHY1 RDX REL RER1 RESF1 REST REV1 REV3L RFC1 RFC3
RFC4 RFWD3 RFX1 RFX2 RGMB RHEB RHOA RHOF RHOT1 RIBC2 RIC1 RIC8B RICTOR RIF1 RIMKLB RIMOC1 RIOK2 RIOK3 RMDN3 RMND1 RMP64 RNASEL RNF10 RNF111 RNF114
RNF121 RNF130 RNF141 RNF145 RNF185 RNF19B RNF2 RNF20 RNF216 RNF217 RNF31 RNF34 RNF38 RNF4 RNF40 RNF43 RNF6 RNFT1 RNGTT RNLS RNMT RNPC3 RNPS1 RNU11 ROCK2
RPA1 RPA2 RPAIN RPAP1 RPE RPF1 RPL23 RPL31 RPL37A RPL5 RPN1 RPN2 RPRD1B RPRD2 RPS16 RPS27A RPS6KB1 RPTOR RRAGC RRBP1 RRM1 RRN3 RRP12 RRP1B RRS1
RSBN1 RSF1 RSL1D1 RSPRY1 RSRC2 RTCA RTCB RTEL1 RTN4 RTRAF RUFY1 RUFY2 RUMY1 RUNDC3B RWDD4 RXFP3 SAAL1 SAE1 SAFB SAFB2 SALL1 SALL3 SAMD4A SAMM50 SANBR
SAP130 SAP18 SAP30 SAP30BP SAR1A SARAF SARNP SART3 SASH1 SAT2 SAXO5 SBDS SBK1 SBNO1 SCAF11 SCAF4 SCAF8 SCAMP1 SCAMP5 SCAPER SCARNA10 SCARNA8 SCARNA9 SCD SCD5
SCEL SCFD1 SCIMP SCN5A SCN8A SCO1 SCOC SCPEP1 SCYL3 SDAD1 SDF2 SDF4 SDHA SDHD SDK1 SDK2 SEC11A SEC13 SEC14L1 SEC14L3 SEC16A SEC23B SEC23IP SEC24A SEC24C
SEC31A SEC61A1 SEC61A2 SEC61G SEC62 SEC63 SECISBP2 SEH1L SEL1L SELENOF SELENOI SELENOT SEMA6A SENP1 SENP3 SENP5 SENP6 SEPTIN11 SEPTIN2 SEPTIN7 SEPTIN8 SEPTIN9 SERBP1 SERINC1 SERPINI1
SERTAD2 SERTAD4 SESN2 SET SETD1A SETD2 SETD5 SETDB1 SETX SEZ6 SF1 SF3A1 SF3A3 SF3B1 SF3B3 SFI1 SFMBT2 SFPQ SFR1 SFRP4 SFSWAP SFXN1 SGCA SGCD SGCE
SGMS2 SGO1 SGO2 SH3BP5L SH3GL2 SH3PXD2A SHCBP1L SHF SHH SHLD1 SHMT1 SHPRH SHQ1 SHROOM1 SIL1 SIM2 SIMC1 SIN3A SINHCAF SIPA1L3 SIRT1 SIX1 SIX2 SIX3 SIX4
SKA2 SKA3 SKAP1 SKIC3 SKIC8 SKIDA1 SKIL SKOR2 SKP1 SKP2 SLBP SLC10A1 SLC10A7 SLC12A4 SLC12A7 SLC12A8 SLC13A2 SLC17A6 SLC18B1 SLC1A4 SLC20A1 SLC20A2 SLC22A5 SLC23A2 SLC25A12
SLC25A13 SLC25A21 SLC25A3 SLC25A33 SLC25A36 SLC25A4 SLC27A1 SLC2A1 SLC2A3 SLC30A3 SLC30A5 SLC30A7 SLC35E2A SLC38A2 SLC38A4 SLC39A10 SLC44A1 SLC5A5 SLC6A2 SLC6A6 SLC6A7 SLC71A1 SLC7A10 SLC7A5 SLC7A6
SLC7A6OS SLC7A8 SLC9A9 SLCO1C1 SLF2 SLIRP SLMAP SLTM SLU7 SMAD1 SMAD2 SMARCA2 SMARCA4 SMARCA5 SMARCAD1 SMARCB1 SMARCC1 SMARCD2 SMARCE1 SMC2 SMC3 SMC4 SMC6 SMCHD1 SMCR8
SMG1 SMG5 SMG6 SMG7 SMG8 SMIM15 SMNDC1 SMPD4 SMPDL3A SMU1 SMURF2 SMYD3 SMYD4 SNAP91 SNAPC3 SNAPC4 SND1 SNF8 SNIP1 SNORA15 SNORA20 SNORA21 SNORA23 SNORA28 SNORA75
SNORD103C SNORD104 SNORD11 SNORD111 SNORD19 SNORD37 SNORD53 SNORD58B SNORD64 SNORD66 SNORD67 SNORD69 SNORD7 SNORD70 SNORD8 SNORD82 SNORD90 SNORD91A SNORD92 SNORD95 SNRNP200 SNRNP27 SNRNP40 SNRNP48 SNRNP70
SNRPA SNRPA1 SNRPB SNRPC SNRPD1 SNRPD3 SNRPE SNRPG SNRPN SNTB2 SNURF SNW1 SNX11 SNX2 SNX24 SNX5 SOBP SOCS5 SOCS7 SOD1 SOD2 SON SOST SOX1 SOX14
SOX21 SOX30 SOX6 SOX9 SP1 SP3 SP5 SP8 SP9 SPAG17 SPAG5 SPAG9 SPAST SPATA32 SPCS2 SPDL1 SPDYA SPEF1 SPG11 SPG21 SPG7 SPHK1 SPMAP2L SPNS3 SPOCK1
SPON1 SPOP SPRED2 SPRING1 SPSB4 SPTAN1 SPTBN1 SPTLC2 SQLE SQSTM1 SRBD1 SRCIN1 SREBF2 SREK1 SRFBP1 SRGAP3 SRP14 SRP68 SRP72 SRPK1 SRPRB SRR SRRM1 SRSF1 SRSF10
SRSF11 SRSF2 SRSF3 SRSF5 SRSF6 SRSF7 SS18L2 SSB SSBP1 SSBP4 SSMEM1 SSR1 SSR3 ST13 ST3GAL2 ST6GALNAC1 ST6GALNAC2 ST6GALNAC3 ST7L STAC2 STAG1 STAG2 STAG3 STAM STARD4
STAT2 STAT3 STAT5B STAU2 STIP1 STK10 STK38 STK40 STMN2 STN1 STOX2 STRADA STRAP STRIP2 STRN3 STT3A STT3B STX12 STX7 STX8 STXBP4 STYX SUB1 SUGP1 SUGP2
SUGT1 SULF1 SULF2 SUMO2 SUMO3 SUN1 SUPT16H SUPT20H SUPT5H SUPT6H SUPV3L1 SURF4 SUSD3 SUSD6 SUV39H2 SUZ12 SVOP SYDE2 SYMPK SYN2 SYNCRIP SYNGR1 SYT1 SYT14 SYT16
TACC2 TACC3 TACO1 TADA2A TAF1 TAF15 TAF1D TAF2 TAF5 TAF5L TAF7 TAF8 TAFA2 TAL1 TANC1 TANGO6 TAOK1 TARBP1 TARDBP TARS1 TARS2 TASOR TASP1 TAT TATDN2
TAX1BP1 TBC1D15 TBC1D16 TBC1D31 TBC1D7 TBC1D8 TBC1D9B TBCB TBCD TBCE TBCEL TBKBP1 TBL1XR1 TBP TBX1 TBX15 TBX18 TBX2 TBX20 TBX3 TBXAS1 TCEA1 TCERG1 TCHH TCIM
TCL1A TCP1 TDG TDRD12 TEAD1 TEKT1 TENM2 TENT2 TEP1 TERC TERF1 TERF2 TET1 TET2 TEX10 TEX14 TEX30 TEX9 TFAM TFAP2A TFCP2L1 TFDP1 TFDP2 TFG TFRC
TGFA TGS1 THADA THAP1 THAP12 THOC1 THOC2 THOC3 THOC5 THRA THRAP3 THSD1 THUMPD3 THYN1 TIA1 TIAL1 TIAM1 TICRR TIMM17A TIMM23 TIMP2 TIPIN TIPRL TJP1 TLE4
TLK1 TLK2 TLL1 TLN1 TLX3 TM7SF3 TM9SF2 TMA16 TMCO1 TMED2 TMEFF1 TMEM101 TMEM106A TMEM107 TMEM11 TMEM126A TMEM131 TMEM134 TMEM150C TMEM161B TMEM165 TMEM167A TMEM170A TMEM177 TMEM183A
TMEM209 TMEM216 TMEM220 TMEM223 TMEM231 TMEM243 TMEM245 TMEM248 TMEM278 TMEM38A TMEM39A TMEM41B TMEM59 TMEM63A TMEM87A TMEM87B TMEM97 TMPO TMPRSS5 TMUB2 TMX1 TMX2 TMX3 TNFAIP1 TNFRSF1B
TNFSF18 TNIP1 TNKS TNKS2 TNPO1 TNPO2 TNPO3 TNRC6A TNRC6C TNS3 TOGARAM1 TOLLIP TOM1L1 TOM1L2 TOMM20 TOMM34 TOMM70 TOP1 TOP2A TOP3A TOP3B TOPBP1 TOR1AIP2 TOX2 TP53BP1
TP53INP1 TP73 TPD52 TPD52L2 TPM3 TPM4 TPP2 TPR TPX2 TRA2A TRA2B TRAF7 TRAP1 TRAPPC10 TRAPPC11 TRAPPC8 TRAPPC9 TREX1 TRIB2 TRIM23 TRIM24 TRIM25 TRIM27 TRIM33 TRIM37
TRIM47 TRIM59 TRIM67 TRIM7 TRIM71 TRIML2 TRIOBP TRIP12 TRIP13 TRIP4 TRIT1 TRMT1 TRMT10C TRMT11 TRMT13 TRMT5 TRMT6 TRMT61B TRNT1 TRPC4 TRPC5 TRPM6 TRPM7 TRRAP TSC1
TSC22D4 TSG101 TSLIG3B TSN TSPAN11 TSPAN13 TSR1 TTC1 TTC13 TTC14 TTC19 TTC28 TTC29 TTC3 TTC39B TTC9C TTF2 TTK TTL TTLL10 TTLL4 TTLL6 TTN TTPAL TUBA1A
TUBB3 TUBGCP3 TUBGCP4 TUBGCP5 TUG1 TUSC3 TUT1 TUT4 TUT7 TVP23B TXLNA TXLNG TXN2 TXNDC9 TXNL1 TXNL4A TXNRD1 TYMS TYW5 U2AF2 U2SURP UBA1 UBA2 UBA3 UBA5
UBA6 UBAP2 UBAP2L UBB UBE2B UBE2D2 UBE2D3 UBE2J2 UBE2O UBE2T UBE2Z UBE3A UBE3C UBE4B UBFD1 UBL7 UBP1 UBR2 UBR3 UBR4 UBR5 UBR7 UBXN4 UBXN7 UCHL5
UCK2 UCP2 UEVLD UFL1 UGGT1 UGT2B28 UHRF2 UMPS UNCX UPF1 UPF3A UPF3B UPP1 UQCR10 UQCRB UQCRC1 UQCRC2 UQCRQ URB1 URB2 URGCP URI1 USH2A USO1 USP1
USP10 USP14 USP15 USP16 USP2 USP22 USP24 USP28 USP32 USP33 USP36 USP37 USP38 USP42 USP48 USP5 USP7 USP8 USP9X USPL1 UST UTP14A UTP15 UTP18 UTP20
UTP25 UTP4 UTP6 UTRN UVSSA VAC14 VAPB VAT1L VAX2 VBP1 VCF1 VCL VCP VDAC1 VDAC2 VDAC3 VEZF1 VGLL4 VMA12 VMP1 VPREB1 VPS11 VPS13D VPS25 VPS26B
VPS29 VPS35 VPS37A VPS4B VPS54 VRK2 VTI1A WAC WAPL WARS2 WASF2 WASHC4 WASHC5 WASL WBP11 WBP4 WDHD1 WDR1 WDR11 WDR12 WDR26 WDR3 WDR31 WDR33 WDR36
WDR37 WDR43 WDR48 WDR5 WDR59 WDR62 WDR75 WDR77 WDR82 WEE1 WIPF1 WNK1 WNT5A WNT6 WRN WRNIP1 WSB1 WT1 WTAP WWC2 WWOX WWP2 XAB2 XBP1 XIAP
XPO1 XPO4 XPO5 XPO6 XPO7 XPOT XRCC5 XRN1 XRN2 XTBD1 YAE1 YARS1 YARS2 YBX1 YBX3 YEATS2 YES1 YIPF4 YIPF5 YLPM1 YME1L1 YPEL1 YTHDC1 YTHDF1 YWHAE
YWHAQ YWHAZ YY1 ZBTB18 ZBTB37 ZBTB41 ZBTB44 ZC3H11A ZC3H14 ZC3H15 ZC3H18 ZC3H4 ZC3H8 ZC3HC1 ZCCHC10 ZCCHC7 ZCCHC8 ZDHHC13 ZDHHC16 ZDHHC6 ZEB2 ZFAND2A ZFAND5 ZFC3H1 ZFHX3
ZFP1 ZFP42 ZFP57 ZFP62 ZFP64 ZFP91 ZFP91-CNTF ZFPM2 ZFR ZFYVE19 ZGRF1 ZHX2 ZIC1 ZIC2 ZIC4 ZKSCAN1 ZKSCAN5 ZMAT2 ZMAT4 ZMAT5 ZMIZ2 ZMYM1 ZMYM2 ZMYM4 ZMYM5
ZNF106 ZNF142 ZNF143 ZNF148 ZNF202 ZNF207 ZNF24 ZNF263 ZNF266 ZNF274 ZNF280C ZNF280D ZNF281 ZNF287 ZNF292 ZNF346 ZNF35 ZNF354B ZNF367 ZNF382 ZNF394 ZNF397 ZNF423 ZNF445 ZNF496
ZNF503 ZNF507 ZNF518A ZNF536 ZNF613 ZNF616 ZNF622 ZNF638 ZNF652 ZNF655 ZNF726 ZNF761 ZNF799 ZNF804B ZNG1A ZNHIT3 ZNHIT6 ZNRF1 ZNRF3 ZPBP ZPR1 ZRANB1 ZRANB2 ZRSR2 ZSCAN25
ZSWIM6 ZSWIM7 ZWILCH ZWINT ZZEF1

Gene set: KDM5B-21448134-MESC-MOUSE
Study: PMID:21448134
